Organism: Mus musculus
Source: miEAA, miRWalk GO mature

microRNAs (4):
mmu-let-7b-5p, mmu-miR-181a-5p, mmu-miR-758-3p, mmu-miR-9-5p

microRNA set: GO0060324 face development
